# positive regulation of telomere maintenance

Organism: Schizosaccharomyces pombe
Source: Gene Ontology annotations
Aspect: biological process
Evidence codes: NAS non-traceable author statement

Any process that activates or increases the frequency, rate or extent of a process that affects and monitors the activity of telomeric proteins and the length of telomeric DNA.

Genes annotated directly (6):
- ccq1 (shelterin complex HEAT repeat subunit Ccq1): involved in, NAS PMID:18535244
- pot1 (shelterin complex subunit Pot1): involved in, NAS PMID:18535244
- poz1 (protein Poz1): involved in, NAS PMID:18535244
- rap1 (telomere-binding protein Rap1): involved in, NAS PMID:18535244
- taz1 (telomere length regulator): involved in, NAS PMID:18535244
- tpz1 (telomere-protecting protein): involved in, NAS PMID:18535244

Complexes and other annotated entities (1):
- Shelterin complex: involved in, NAS PMID:18535244

Further genes annotated to more specific terms (1):
- ssu72 (RNA polymerase II CTD phosphatase Ssu72)

Identifier: GO:0032206
Synonyms: up regulation of telomere maintenance; up-regulation of telomere maintenance; upregulation of telomere maintenance
Parent terms: is a regulation of telomere maintenance; is a positive regulation of DNA metabolic process; is a positive regulation of chromosome organization
Regulates: positively regulates telomere maintenance
Child terms with annotated genes: positive regulation of telomere maintenance via semi-conservative replication (1)
